MEHMO syndrome
Drosophila melanogaster, Alliance of Genome Resources disease annotations

A syndromic X-linked intellectual disability characterized by severe intellectual deficit, epilepsy, microcephaly, hypogenitalism and obesity with variable occurrence of growth delay and diabetes that has material basis in hemizygous mutation in the EIF2S3 gene on chromosome Xp22.

Identifier: DOID:0060801
Synonyms: Borck type of X-linked syndromic mental retardation; EIF2S3-RELATED CONDITION; MEHMO; mental retardation, epileptic seizures, hypogonadism and hypogenitalism, microcephaly, and obesity; MRXS20; MRXS25
Parent terms: is a syndromic X-linked intellectual disability; is a X-linked recessive disease; is a microcephaly; is a epilepsy; is a hypogonadism; is a syndrome; is a obesity
Evidence codes: IEA electronic annotation

Associated genes (1):
- eIF2γ: implicated via orthology, IEA based on EIF2S3 (Hsa), GCD11 (Sce)
